Organism: Homo sapiens
Source: Harmonizome dataset GO Molecular Function Annotations 2025
Set type: molecular function
Association: gene-molecular function associations from curated gene annotations
Measurement: association by literature curation

Genes (14):
- SLC25A15 (solute carrier family 25 member 15)
- CDC45 (cell division cycle 45)
- POLA1 (DNA polymerase alpha 1, catalytic subunit)
- MCM10 (minichromosome maintenance 10 replication initiation factor)
- HSPD1 (heat shock protein family D (Hsp60) member 1)
- DDX11 (DEAD/H-box helicase 11)
- GRWD1 (glutamate rich WD repeat containing 1)
- SLC25A2 (solute carrier family 25 member 2)
- ORC4 (origin recognition complex subunit 4)
- ORC5 (origin recognition complex subunit 5)
- KAT7 (lysine acetyltransferase 7)
- CDC6 (cell division cycle 6)
- DHX9 (DExH-box helicase 9)
- ORC3 (origin recognition complex subunit 3)

Gene set: DNA replication origin binding
Interacting selectively and non-covalently with the DNA replication origin, a unique DNA sequence of a replicon at which DNA replication is initiated and proceeds bidirectionally or unidirectionally. (Gene Ontology, GO_0003688)
Link: http://amigo.geneontology.org/amigo/term/GO:0003688
